IARS1 (Homo sapiens): relations recorded in curated interaction databases

IARS1 interacts with AAR2 (BioGRID) [PMID 28515276]; AARS1 (BioGRID) [PMID 22939629, 26344197]; ACACA (BioGRID) [PMID 26344197]; ACE2 (BioGRID) [PMID 36057605]; ADARB1 (BioGRID) [PMID 32433965]; AGR2 (BioGRID) [PMID 30575818]; AHCY (IntAct/BioGRID) [PMID 28877994, 35831314]; AHSA1 (BioGRID) [PMID 26344197]; AIMP1 (IntAct/BioGRID/HPRD) [PMID 12729910, 22863883, 22939629, 26344197, 28514442, 33961781 and 1 more]; AIMP2 (BioGRID/HPRD) [PMID 9878398, 12729910, 22863883, 22939629, 26344197, 31792442 and 3 more]; AKTIP (BioGRID) [PMID 17353931]; ANKRD55 (BioGRID) [PMID 31620119]; AP1B1 (BioGRID) [PMID 35831314]; APEX1 (BioGRID) [PMID 28986522]; APP (BioGRID) [PMID 21832049]; AR (HPRD) [PMID 10669760]; ASNS (BioGRID) [PMID 22939629, 26344197]; ATP6V1B2 (BioGRID) [PMID 26344197]; ATXN3 (BioGRID) [PMID 30455355]; AURKA (BioGRID) [PMID 23443559]; AURKAIP1 (IntAct/BioGRID) [PMID 29568061]; AXL (IntAct/BioGRID) [PMID 35384245]; BAG2 (IntAct) [PMID 18457437]; BAP1 (BioGRID) [PMID 35446349]; BCAR3 (BioGRID) [PMID 17353931].
IARS1 interacts with BET1 (IntAct/BioGRID) [PMID 29568061]; BIRC3 (BioGRID) [PMID 30948266]; BMI1 (IntAct) [PMID 34316702]; BRCA1 (BioGRID) [PMID 26831064, 36347866]; BRD4 (BioGRID) [PMID 31239290]; BRD7 (BioGRID) [PMID 30940648]; C1orf131 (BioGRID) [PMID 26472760]; C9orf72 (BioGRID) [PMID 30669939]; CAD (BioGRID) [PMID 26344197]; CAP1 (BioGRID) [PMID 35831314]; CAPN1 (BioGRID) [PMID 35831314]; CAPRIN1 (BioGRID) [PMID 35271311]; CAPZB (BioGRID) [PMID 35271311]; CBS (BioGRID) [PMID 26344197]; CCDC8 (BioGRID) [PMID 24711643]; CCNF (BioGRID) [PMID 36114006]; CCT5 (BioGRID) [PMID 22939629, 35831314]; CCT8 (BioGRID) [PMID 35831314]; CDC42 (BioGRID) [PMID 31478661]; CDK2 (BioGRID) [PMID 21319273]; CDK9 (BioGRID) [PMID 27684187]; CEP170P1 (IntAct/BioGRID) [PMID 26496610]; CEP63 (IntAct) [PMID 35709258]; CFTR (IntAct/BioGRID) [PMID 26618866, 36012204]; CHD3 (BioGRID) [PMID 28977666].
IARS1 interacts with CHMP4C (BioGRID) [PMID 31586073]; CIAPIN1 (BioGRID) [PMID 26344197]; CIT (BioGRID) [PMID 31586073]; CLTC (BioGRID) [PMID 35831314]; CMTR1 (BioGRID) [PMID 26344197]; COMTD1 (IntAct/BioGRID) [PMID 26186194, 28514442, 33961781]; COP1 (BioGRID) [PMID 37689310]; COPS5 (IntAct/BioGRID) [PMID 21145461]; COX15 (IntAct/BioGRID) [PMID 29128334]; CREM (BioGRID) [PMID 35227662]; CRY1 (BioGRID) [PMID 25756610]; CRY2 (BioGRID) [PMID 25756610]; CTCF (BioGRID) [PMID 35271311]; CTSL (BioGRID) [PMID 34709727]; CTTN (IntAct) [PMID 28877994]; CUL2 (BioGRID) [PMID 35831314]; CUL3 (IntAct/BioGRID) [PMID 21145461, 35563538, 35831314]; CUL4A (IntAct/BioGRID) [PMID 21145461, 35831314]; CUL5 (BioGRID) [PMID 35831314]; CUL7 (BioGRID) [PMID 24711643]; CYLD (BioGRID) [PMID 27591049]; DARS1 (BioGRID/HPRD) [PMID 12729910, 22863883, 22939629, 26344197, 33961781, 35831314 and 1 more]; DBN1 (IntAct/BioGRID) [PMID 26496610]; DDRGK1 (BioGRID) [PMID 32807901]; DHX15 (BioGRID) [PMID 35831314].
IARS1 interacts with DLD (IntAct/BioGRID) [PMID 29128334]; DOT1L (BioGRID) [PMID 35850772]; DPYSL2 (BioGRID) [PMID 35831314]; DRG1 (BioGRID) [PMID 35271311]; DUX4 (IntAct/BioGRID) [PMID 26816005]; DYNLL1 (BioGRID) [PMID 35831314]; E2F1 (IntAct) [PMID 34591642]; ECT2 (BioGRID) [PMID 31586073]; EEF1E1 (BioGRID/HPRD) [PMID 12729910, 22863883, 22939629, 26344197, 33961781, 35831314]; EFTUD2 (BioGRID) [PMID 28515276]; EGFR (BioGRID) [PMID 23956138, 24797263]; ELF3 (IntAct/BioGRID) [PMID 35140242]; EPRS1 (IntAct/BioGRID/HPRD) [PMID 9556618, 10913161, 11142386, 12729910, 22863883, 22939629 and 5 more]; ERBB2 (IntAct/BioGRID) [PMID 25640309]; ERO1A (BioGRID) [PMID 35831314]; ESR1 (IntAct) [PMID 25604459]; ESR2 (BioGRID) [PMID 29509190]; FARSB (BioGRID) [PMID 22939629, 26344197]; FASN (BioGRID) [PMID 35831314]; FBXO6 (BioGRID) [PMID 22268729]; FBXW7 (BioGRID) [PMID 29346117, 33658012]; FGD5 (BioGRID) [PMID 33762435]; FGFR3 (IntAct/BioGRID) [PMID 35384245]; FLNB (BioGRID) [PMID 35831314]; FLNC (BioGRID) [PMID 35831314].
IARS1 interacts with FLT1 (IntAct/BioGRID) [PMID 35384245]; FLT3 (IntAct/BioGRID) [PMID 35384245]; FLT4 (IntAct/BioGRID) [PMID 35384245]; FN1 (BioGRID) [PMID 19738201]; FOXB1 (IntAct/BioGRID) [PMID 25609649]; FOXH1 (IntAct/BioGRID) [PMID 25609649]; FOXI2 (IntAct/BioGRID) [PMID 25609649]; FOXL1 (IntAct/BioGRID) [PMID 25609649]; FOXL2 (IntAct/BioGRID) [PMID 25609649]; FOXM1 (IntAct/BioGRID) [PMID 25609649]; FOXQ1 (IntAct/BioGRID) [PMID 25609649]; G3BP2 (BioGRID) [PMID 35271311]; G6PD (BioGRID) [PMID 35831314]; GABARAP (IntAct) [PMID 20562859]; GARS1 (BioGRID/HPRD) [PMID 8816763, 22939629, 26344197, 35831314]; GFPT1 (BioGRID) [PMID 26344197]; GLE1 (BioGRID) [PMID 32460013]; GNB2 (BioGRID) [PMID 37689310]; GRB7 (BioGRID) [PMID 34718347]; GRWD1 (BioGRID) [PMID 29991511]; GSTK1 (BioGRID) [PMID 17353931]; H2AC4 (BioGRID) [PMID 27248496]; H2AC8 (BioGRID) [PMID 27248496]; H4C1 (BioGRID) [PMID 27248496]; H4C11 (BioGRID) [PMID 27248496].
IARS1 interacts with H4C12 (BioGRID) [PMID 27248496]; H4C13 (BioGRID) [PMID 27248496]; H4C14 (BioGRID) [PMID 27248496]; H4C15 (BioGRID) [PMID 27248496]; H4C16 (BioGRID) [PMID 27248496]; H4C2 (BioGRID) [PMID 27248496]; H4C3 (BioGRID) [PMID 27248496]; H4C4 (BioGRID) [PMID 27248496]; H4C5 (BioGRID) [PMID 27248496]; H4C6 (BioGRID) [PMID 27248496]; H4C8 (BioGRID) [PMID 27248496]; H4C9 (BioGRID) [PMID 27248496]; HDAC5 (BioGRID) [PMID 21081666]; HDAC6 (BioGRID) [PMID 35676659]; HMGCS1 (BioGRID) [PMID 22939629]; HNRNPA2B1 (BioGRID) [PMID 22863883]; HNRNPH1 (BioGRID) [PMID 35831314]; HNRNPM (BioGRID) [PMID 35831314]; HNRNPUL2 (BioGRID) [PMID 22863883]; HSPA1A (BioGRID) [PMID 32687490, 35831314]; HSPA1B (BioGRID) [PMID 32687490, 35831314]; HSPA2 (BioGRID) [PMID 35831314]; HSPA7 (BioGRID) [PMID 32687490, 35831314]; HSPA8 (BioGRID) [PMID 27684187, 32687490, 35831314]; HSPA9 (BioGRID) [PMID 35831314].
IARS1 interacts with IGF2BP3 (BioGRID) [PMID 22863883]; IKBKG (IntAct) [PMID 14743216]; ISG15 (BioGRID) [PMID 33024031]; ITFG1 (BioGRID) [PMID 25437307]; ITGA4 (BioGRID) [PMID 22623428]; JUN (IntAct/BioGRID) [PMID 25609649]; KARS1 (IntAct/BioGRID/HPRD) [PMID 12729910, 22939629, 26344197, 28514442, 33961781, 35831314]; KBTBD4 (BioGRID) [PMID 33417871]; KIF14 (BioGRID) [PMID 31586073]; KIF20A (BioGRID) [PMID 31586073]; KIF23 (BioGRID) [PMID 31586073]; LARP7 (BioGRID) [PMID 29845934]; LARS1 (IntAct/BioGRID/HPRD) [PMID 12729910, 22863883, 22939629, 26344197, 27684187, 28514442 and 3 more]; LCK (IntAct/BioGRID) [PMID 31980649]; LENG1 (BioGRID) [PMID 26472760]; LGALS9 (BioGRID) [PMID 31995728]; LGR4 (BioGRID) [PMID 24639526]; LMBR1L (BioGRID) [PMID 31073040]; LNX1 (BioGRID) [PMID 29121065]; LOXL2 (BioGRID) [PMID 31409639]; MAGED1 (BioGRID) [PMID 17353931]; MAP1B (BioGRID) [PMID 35777956]; MAP1LC3B (IntAct) [PMID 20562859]; MAP3K14 (IntAct) [PMID 14743216]; MAP3K3 (IntAct) [PMID 14743216].
IARS1 interacts with MAP3K7 (IntAct) [PMID 14743216]; MAP4 (BioGRID) [PMID 22863883, 35831314]; MARS1 (BioGRID/HPRD) [PMID 12729910, 22863883, 22939629, 26344197, 33961781, 35831314]; MAT2B (BioGRID) [PMID 35831314]; MATR3 (BioGRID) [PMID 29511296]; MCC (BioGRID) [PMID 17353931]; MDM2 (BioGRID) [PMID 24147044]; MEN1 (BioGRID) [PMID 35850772]; METTL18 (BioGRID) [PMID 23349634]; MIR1-1 (BioGRID) [PMID 28431233]; MIR1-2 (BioGRID) [PMID 28431233]; MIR106A (BioGRID) [PMID 28431233]; MIR106B (BioGRID) [PMID 28431233]; MIR107 (BioGRID) [PMID 28431233]; MIR10B (BioGRID) [PMID 28431233]; MIR122 (BioGRID) [PMID 28431233]; MIR128-1 (BioGRID) [PMID 28431233]; MIR128-2 (BioGRID) [PMID 28431233]; MIR138-1 (BioGRID) [PMID 28431233]; MIR138-2 (BioGRID) [PMID 28431233]; MIR140 (BioGRID) [PMID 28431233]; MIR141 (BioGRID) [PMID 28431233]; MIR143 (BioGRID) [PMID 28431233]; MIR145 (BioGRID) [PMID 28431233]; MIR155 (BioGRID) [PMID 28431233].
IARS1 interacts with MIR15A (BioGRID) [PMID 28431233]; MIR15B (BioGRID) [PMID 28431233]; MIR16-1 (BioGRID) [PMID 28431233]; MIR16-2 (BioGRID) [PMID 28431233]; MIR17 (BioGRID) [PMID 28431233]; MIR18A (BioGRID) [PMID 28431233]; MIR18B (BioGRID) [PMID 28431233]; MIR199A1 (BioGRID) [PMID 28431233]; MIR199A2 (BioGRID) [PMID 28431233]; MIR19A (BioGRID) [PMID 28431233]; MIR19B1 (BioGRID) [PMID 28431233]; MIR19B2 (BioGRID) [PMID 28431233]; MIR200A (BioGRID) [PMID 28431233]; MIR200B (BioGRID) [PMID 28431233]; MIR200C (BioGRID) [PMID 28431233]; MIR205 (BioGRID) [PMID 28431233]; MIR206 (BioGRID) [PMID 28431233]; MIR20A (BioGRID) [PMID 28431233]; MIR20B (BioGRID) [PMID 28431233]; MIR21 (BioGRID) [PMID 28431233]; MIR214 (BioGRID) [PMID 28431233]; MIR221 (BioGRID) [PMID 28431233]; MIR25 (BioGRID) [PMID 28431233]; MIR29A (BioGRID) [PMID 28431233]; MIR29B2 (BioGRID) [PMID 28431233].
IARS1 interacts with MIR29C (BioGRID) [PMID 28431233]; MIR31 (BioGRID) [PMID 28431233]; MIR34A (BioGRID) [PMID 28431233]; MIR34B (BioGRID) [PMID 28431233]; MIR34C (BioGRID) [PMID 28431233]; MIR363 (BioGRID) [PMID 28431233]; MIR451A (BioGRID) [PMID 28431233]; MIR7-2 (BioGRID) [PMID 28431233]; MIR7-3 (BioGRID) [PMID 28431233]; MIR9-1 (BioGRID) [PMID 28431233]; MIR9-3 (BioGRID) [PMID 28431233]; MIR92A1 (BioGRID) [PMID 28431233]; MIR92A2 (BioGRID) [PMID 28431233]; MIR93 (BioGRID) [PMID 28431233]; MIR98 (BioGRID) [PMID 28431233]; MIRLET7A1 (BioGRID) [PMID 28431233]; MIRLET7A2 (BioGRID) [PMID 28431233]; MIRLET7A3 (BioGRID) [PMID 28431233]; MIRLET7B (BioGRID) [PMID 28431233]; MIRLET7C (BioGRID) [PMID 28431233]; MIRLET7D (BioGRID) [PMID 28431233]; MIRLET7E (BioGRID) [PMID 28431233]; MIRLET7F1 (BioGRID) [PMID 28431233]; MIRLET7F2 (BioGRID) [PMID 28431233]; MIRLET7G (BioGRID) [PMID 28431233].
IARS1 interacts with MIRLET7I (BioGRID) [PMID 28431233]; MKRN1 (BioGRID) [PMID 32460013]; MKRN2 (BioGRID) [PMID 32460013]; MOB3C (BioGRID) [PMID 37536630]; MSX2 (BioGRID) [PMID 35356984]; MYC (BioGRID) [PMID 29467282]; NACAD (BioGRID) [PMID 33961781]; NAPA (IntAct) [PMID 28877994]; NAPG (IntAct) [PMID 28877994]; NARS1 (BioGRID) [PMID 22939629, 26344197]; NCAPH (BioGRID) [PMID 35271311]; NCBP2 (IntAct) [PMID 32960270]; NFKB2 (IntAct) [PMID 14743216]; NFKBIB (IntAct) [PMID 14743216]; NFKBIE (IntAct) [PMID 14743216]; NME1 (IntAct/BioGRID) [PMID 31980649]; NMT1 (BioGRID) [PMID 22863883]; NPM1 (BioGRID) [PMID 35271311]; NR2C2 (BioGRID) [PMID 30463901]; NTRK1 (BioGRID) [PMID 25921289]; NUDC (BioGRID) [PMID 35831314]; OFD1 (IntAct/BioGRID) [PMID 27173435]; OPTN (BioGRID) [PMID 33545068]; PABPC1 (BioGRID) [PMID 35831314]; PAFAH1B1 (BioGRID) [PMID 37689310].
IARS1 interacts with PAGE4 (BioGRID) [PMID 32698014]; PDHA1 (IntAct/BioGRID) [PMID 29128334]; PDZD8 (BioGRID) [PMID 35271311]; PEPD (BioGRID) [PMID 35831314]; PEX3 (BioGRID) [PMID 34079125]; PFDN5 (BioGRID) [PMID 22939629]; PHB1 (BioGRID) [PMID 27025967]; PHGDH (IntAct) [PMID 28877994]; PIH1D1 (BioGRID) [PMID 28515276]; PINK1 (BioGRID) [PMID 31300519]; PKN2 (IntAct/BioGRID) [PMID 26496610]; PLEKHA4 (BioGRID) [PMID 31091453]; PLEKHA7 (IntAct) [PMID 28877994]; PLS3 (BioGRID) [PMID 35831314]; POLR2C (BioGRID) [PMID 34079125]; PPT1 (BioGRID) [PMID 26217791]; PRKAR1A (BioGRID) [PMID 35831314]; PRKN (BioGRID) [PMID 32929329, 35256949, 35509820]; PRMT1 (BioGRID) [PMID 34728620]; PRPF8 (BioGRID) [PMID 28515276]; PRRC2C (BioGRID) [PMID 35831314]; PRSS8 (BioGRID) [PMID 33961781]; PSMA4 (BioGRID) [PMID 35831314]; PSMD6 (BioGRID) [PMID 35831314]; PSPC1 (BioGRID) [PMID 35271311].
IARS1 interacts with PTK2 (BioGRID) [PMID 34079125]; QARS1 (IntAct/BioGRID/HPRD) [PMID 12729910, 22863883, 22939629, 26344197, 28514442, 33961781 and 2 more]; RAB1A (BioGRID) [PMID 35831314]; RACK1 (BioGRID) [PMID 35271311]; RAD18 (BioGRID) [PMID 27377895]; RAN (BioGRID) [PMID 35831314]; RARA (BioGRID) [PMID 35271311]; RARS1 (IntAct/BioGRID/HPRD) [PMID 12729910, 22939629, 26344197, 28514442, 33961781, 35831314 and 1 more]; RB1CC1 (BioGRID) [PMID 34226595]; RBM39 (BioGRID) [PMID 28302793]; RBM8A (BioGRID) [PMID 35271311]; RECQL4 (BioGRID) [PMID 29229926]; RIGI (BioGRID) [PMID 32513696]; RIOK1 (BioGRID) [PMID 21081503]; RNF113A (BioGRID) [PMID 35819319]; RNF123 (BioGRID) [PMID 29676528]; RNF146 (IntAct) [PMID 21799911]; RNF4 (BioGRID) [PMID 29180619]; RPL15 (BioGRID) [PMID 22863883]; RPL18 (BioGRID) [PMID 22863883]; RPL19 (BioGRID) [PMID 35271311]; RPL23A (BioGRID) [PMID 22863883]; RPL24 (BioGRID) [PMID 22863883]; RPL38 (BioGRID) [PMID 22863883]; RPL4 (BioGRID) [PMID 35271311].
IARS1 interacts with RPL5 (BioGRID) [PMID 35271311]; RPLP0 (BioGRID) [PMID 22863883]; RPN1 (IntAct) [PMID 28877994]; RPRD1B (IntAct) [PMID 28877994]; RPS16 (BioGRID) [PMID 35271311]; RPS27L (BioGRID) [PMID 22863883]; RPSA (IntAct) [PMID 28877994]; RRBP1 (IntAct) [PMID 28877994]; RSPRY1 (IntAct) [PMID 28877994]; RUFY1 (BioGRID) [PMID 36282215]; SAFB (IntAct) [PMID 28877994]; SAP130 (BioGRID) [PMID 35831314]; SART3 (BioGRID) [PMID 24984263]; SCPEP1 (BioGRID) [PMID 35831314]; SDC4 (IntAct) [PMID 28877994]; SDCBP (IntAct/BioGRID) [PMID 26186194, 28514442, 33961781]; SDCCAG8 (BioGRID) [PMID 33961781]; SEC13 (IntAct) [PMID 28877994]; SEC23A (IntAct) [PMID 28877994]; SEC23B (IntAct) [PMID 28877994]; SEC24C (IntAct) [PMID 28877994]; SEH1L (IntAct) [PMID 28877994]; SEMA7A (IntAct) [PMID 28877994]; SEPHS1 (IntAct) [PMID 28877994]; SEPTIN2 (IntAct) [PMID 28877994].
IARS1 interacts with SEPTIN7 (IntAct) [PMID 28877994]; SEPTIN9 (BioGRID) [PMID 35831314]; SERPINH1 (IntAct) [PMID 28877994]; SET (IntAct) [PMID 28877994]; SETD1A (IntAct) [PMID 28877994]; SF1 (IntAct) [PMID 28877994]; SFPQ (IntAct) [PMID 28877994]; SGF29 (IntAct) [PMID 28877994]; SGK1 (BioGRID) [PMID 17353931]; SGTA (IntAct) [PMID 28877994]; SH3GL1 (IntAct) [PMID 28877994]; SH3KBP1 (IntAct) [PMID 28877994]; SHC1 (BioGRID) [PMID 19380743]; SHKBP1 (IntAct) [PMID 28877994]; SIPA1L3 (IntAct) [PMID 28877994]; SLBP (IntAct) [PMID 28877994]; SLC2A8 (BioGRID) [PMID 35271311]; SMN1 (IntAct) [PMID 28877994]; SMN2 (IntAct) [PMID 28877994]; SMTN (IntAct) [PMID 28877994]; SNAI1 (BioGRID) [PMID 29331416]; SNCA (IntAct/BioGRID) [PMID 18541383, 31980649]; SNRNP70 (IntAct) [PMID 28877994]; SNW1 (IntAct) [PMID 28877994]; SNX9 (IntAct) [PMID 28877994].
IARS1 interacts with SOAT1 (IntAct/BioGRID) [PMID 29128334]; SORBS1 (IntAct) [PMID 28877994]; SORBS2 (IntAct) [PMID 28877994]; SPDL1 (BioGRID) [PMID 30258100]; SPINT1 (IntAct) [PMID 28877994]; SPRTN (BioGRID) [PMID 33567341]; SPTAN1 (IntAct) [PMID 28877994]; SPTBN1 (IntAct) [PMID 28877994]; SQSTM1 (IntAct) [PMID 28877994]; SRC (IntAct) [PMID 28877994]; SRP9 (BioGRID) [PMID 35271311]; SRRM2 (IntAct) [PMID 28877994]; SRRT (IntAct) [PMID 28877994]; SSR1 (IntAct) [PMID 28877994]; STAU1 (BioGRID) [PMID 23125841, 36232890]; STIP1 (BioGRID) [PMID 33239621]; STOML2 (IntAct) [PMID 28877994]; STON2 (IntAct) [PMID 28877994]; SUMO2 (BioGRID) [PMID 32786267]; SYNCRIP (BioGRID) [PMID 22863883]; TAL1 (IntAct/BioGRID) [PMID 35140242]; TANK (IntAct) [PMID 14743216]; TARS3 (BioGRID) [PMID 33961781]; TEK (IntAct/BioGRID) [PMID 35384245]; TIPARP (BioGRID) [PMID 35439318].
IARS1 interacts with TIPRL (BioGRID) [PMID 26344197]; TLE2 (BioGRID) [PMID 37689310]; TLN1 (BioGRID) [PMID 22939629]; TMPO (BioGRID) [PMID 28902428]; TMPRSS11B (BioGRID) [PMID 34709727]; TOP3B (BioGRID) [PMID 34709727]; TP53 (BioGRID) [PMID 32807901]; TPT1 (BioGRID) [PMID 35271311]; TRAF6 (BioGRID) [PMID 17353931]; TRIM14 (BioGRID) [PMID 29053956]; TRIM25 (BioGRID) [PMID 29117863]; TRIM33 (BioGRID) [PMID 36261009]; TRIM50 (BioGRID) [PMID 28431233]; TRIM67 (BioGRID) [PMID 36215168]; TRMT1 (BioGRID) [PMID 22939629]; TSC22D1 (BioGRID) [PMID 17353931]; TXLNA (BioGRID) [PMID 22939629]; UBA1 (BioGRID) [PMID 22939629, 26344197]; UBC (BioGRID) [PMID 16196087]; UBE2M (BioGRID) [PMID 28581483]; UBE2O (BioGRID) [PMID 36273042]; UBQLN2 (BioGRID) [PMID 30442662]; UFL1 (BioGRID) [PMID 32807901]; USP10 (BioGRID) [PMID 32382008]; USP14 (BioGRID) [PMID 30425250].
IARS1 interacts with USP19 (BioGRID) [PMID 19615732]; USP22 (BioGRID) [PMID 35449157]; VBP1 (BioGRID) [PMID 22939629]; VCAM1 (IntAct/BioGRID) [PMID 19738201, 22623428]; VCP (BioGRID) [PMID 35562734]; VDAC1 (IntAct/BioGRID) [PMID 29128334]; VHL (BioGRID) [PMID 17353931]; VIRMA (BioGRID) [PMID 29507755]; WDR5 (BioGRID) [PMID 33022573, 33472061]; WDR76 (BioGRID) [PMID 27248496]; WWOX (BioGRID) [PMID 30619736]; WWP2 (BioGRID) [PMID 31048545]; YWHAZ (IntAct) [PMID 15161933]; ZC3H18 (BioGRID) [PMID 29298432]; ZDHHC5 (IntAct) [PMID 31402609]; ZNF598 (BioGRID) [PMID 28685749]; ZNF746 (BioGRID) [PMID 25315684]; ZRANB1 (BioGRID) [PMID 35944360].
IARS1 is in a complex with AIMP1 (IntAct/CORUM) [PMID 14681455, 16169847, 19131329, 32644155]; AIMP2 (IntAct/CORUM) [PMID 14681455, 16169847, 19131329, 32644155]; DARS1 (IntAct/CORUM) [PMID 14681455, 16169847, 19131329, 32644155]; EEF1E1 (IntAct/CORUM) [PMID 14681455, 16169847, 19131329, 32644155]; EPRS1 (IntAct/CORUM) [PMID 14681455, 16169847, 19131329, 32644155]; KARS1 (IntAct/CORUM) [PMID 14681455, 16169847, 19131329, 32644155]; LARS1 (IntAct/CORUM) [PMID 14681455, 16169847, 19131329, 32644155]; MARS1 (IntAct/CORUM) [PMID 14681455, 16169847, 19131329, 32644155]; QARS1 (IntAct/CORUM) [PMID 14681455, 16169847, 19131329, 32644155]; RARS1 (IntAct/CORUM) [PMID 14681455, 16169847, 19131329, 32644155].